# WAY-602045

Organism: Homo sapiens
Source: Probes & Drugs

Targets (4):
- LMNA (lamin A/C): biochemical pActivity 4.45
- RORC (RAR related orphan receptor C): biochemical pActivity 4.75
- ALDH1A1 (aldehyde dehydrogenase 1 family member A1): biochemical pActivity 4.35
- HTT (huntingtin): biochemical pActivity 4.7
